PID_SMAD2_3PATHWAY
Rattus norvegicus, MSigDB C2, Enrichment Map gene sets

Note: members projected from human orthologs

Genes (15):
- Ctdsp1 (CTD small phosphatase 1)
- Ctdspl (CTD small phosphatase like)
- Kpna2 (karyopherin subunit alpha 2)
- Kpnb1 (karyopherin subunit beta 1)
- Map3k1 (mitogen-activated protein kinase kinase kinase 1)
- Mapk1 (mitogen activated protein kinase 1)
- Mapk3 (mitogen activated protein kinase 3)
- Nup153 (nucleoporin 153)
- Nup214 (nucleoporin 214)
- Pias4 (protein inhibitor of activated STAT, 4)
- Ppm1a (protein phosphatase, Mg2+/Mn2+ dependent, 1A)
- Smad2 (SMAD family member 2)
- Smad3 (SMAD family member 3)
- Smad4 (SMAD family member 4)
- Ube2i (ubiquitin-conjugating enzyme E2I)
